microRNA set: negative regulation of rRNA processing (GO:2000233)
Species: Homo sapiens
Database: miEAA, GO Annotations indirect mature

microRNAs (61):
hsa-miR-4290, hsa-miR-4330, hsa-miR-92b-3p, hsa-miR-6890-3p, hsa-miR-96-3p, hsa-miR-215-5p, hsa-miR-127-5p, hsa-miR-32-5p, hsa-miR-17-5p, hsa-miR-19b-3p, hsa-miR-6516-3p, hsa-miR-323b-3p, hsa-miR-452-3p, hsa-miR-6849-3p, hsa-miR-6512-3p, hsa-miR-362-3p, hsa-miR-142-3p, hsa-miR-8485, hsa-miR-5100, hsa-miR-26b-5p, hsa-miR-3667-3p, hsa-miR-4685-3p, hsa-miR-192-5p, hsa-miR-766-3p, hsa-miR-5088-3p,
hsa-miR-4299, hsa-miR-181b-5p, hsa-miR-4490, hsa-miR-670-3p, hsa-miR-106b-5p, hsa-miR-3622b-3p, hsa-miR-3622a-3p, hsa-miR-4456, hsa-miR-548q, hsa-miR-4287, hsa-miR-19a-3p, hsa-miR-371b-3p, hsa-miR-181a-5p, hsa-miR-1288-5p, hsa-miR-526b-5p, hsa-miR-539-5p, hsa-miR-4774-5p, hsa-miR-505-3p, hsa-miR-1228-3p, hsa-miR-2681-3p, hsa-miR-92a-3p, hsa-miR-371b-5p, hsa-miR-25-3p, hsa-miR-18a-3p, hsa-miR-1909-5p,
hsa-miR-329-3p, hsa-miR-652-5p, hsa-miR-615-3p, hsa-miR-136-3p, hsa-miR-5189-3p, hsa-miR-93-5p, hsa-miR-7978, hsa-miR-616-5p, hsa-miR-6865-3p, hsa-miR-6720-5p, hsa-miR-373-5p
